Organism: Rattus norvegicus
Source: Gene Ontology annotations
Aspect: biological process
Evidence codes: IEP expression pattern; ISO sequence orthology; ISS sequence or structural similarity

Genes annotated directly (5):
- Adcy6 (adenylate cyclase 6): involved in, ISO
- Drd1 (dopamine receptor D1): involved in, ISO
- Drd5 (dopamine receptor D5): involved in, ISO
- Grk2 (G protein-coupled receptor kinase 2): involved in, IEP PMID:26849467
- Nr4a3 (nuclear receptor subfamily 4, group A, member 3): involved in, ISS; ISO

Further genes annotated to more specific terms (52):
- Gnas (GNAS complex locus)
- Htr6 (5-hydroxytryptamine receptor 6)
- Ccn1 (cellular communication network factor 1)
- Lrrk2 (leucine-rich repeat kinase 2)
- Gna15 (G protein subunit alpha 15)
- Drd2 (dopamine receptor D2)
- Gnao1 (G protein subunit alpha o1)
- Drd4 (dopamine receptor D4)
- Mir106a (microRNA 106a)
- Htr7 (5-hydroxytryptamine receptor 7)
- Gsk3b (glycogen synthase kinase 3 beta)
- Gna11 (G protein subunit alpha 11)
- Aplp1 (amyloid beta precursor like protein 1)
- Drd3 (dopamine receptor D3)
- Dorip1 (dopamine receptor interacting protein 1)
- Hdac2 (histone deacetylase 2)
- Gper1 (G protein-coupled estrogen receptor 1)
- Rgs9 (regulator of G-protein signaling 9)
- Tgm2 (transglutaminase 2)
- Crot (carnitine O-octanoyltransferase)
- Mir17 (microRNA 17)
- App (amyloid beta precursor protein)
- Dnm2 (dynamin 2)
- Slc1a1 (solute carrier family 1 member 1)
- Gnb5 (G protein subunit beta 5)
- Htr3b (5-hydroxytryptamine receptor 3B)
- Ptger1 (prostaglandin E receptor 1)
- Sin3a (SIN3 transcription regulator family member A)
- Flna (filamin A)
- Klf16 (KLF transcription factor 16)
- Oprm1 (opioid receptor, mu 1)
- Htr2a (5-hydroxytryptamine receptor 2A)
- Gnai1 (G protein subunit alpha i1)
- Prkd1 (protein kinase D1)
- Htr4 (5-hydroxytryptamine receptor 4)
- Ncstn (nicastrin)
- Htr1a (5-hydroxytryptamine receptor 1A)
- Htr2c (5-hydroxytryptamine receptor 2C)
- Htr2b (5-hydroxytryptamine receptor 2B)
- Slc6a4 (solute carrier family 6 member 4)
- Htt (huntingtin)
- Id1 (inhibitor of DNA binding 1)
- Hcn3 (hyperpolarization-activated cyclic nucleotide-gated potassium channel 3)
- Bdnf (brain-derived neurotrophic factor)
- Gnaq (G protein subunit alpha q)
- Gnal (G protein subunit alpha L)
- Gna12 (G protein subunit alpha 12)
- Gna14 (G protein subunit alpha 14)
- Nherf1 (NHERF family PDZ scaffold protein 1)
- Il1rn (interleukin 1 receptor antagonist)
- Htr3a (5-hydroxytryptamine receptor 3A)
- Adcy5 (adenylate cyclase 5)

GO term: cellular response to catecholamine stimulus
Any process that results in a change in state or activity of a cell (in terms of movement, secretion, enzyme production, gene expression, etc.) as a result of a catecholamine stimulus. A catecholamine is any of a group of biogenic amines that includes 4-(2-aminoethyl)pyrocatechol [4-(2-aminoethyl)benzene-1,2-diol] and derivatives formed by substitution.
Identifier: GO:0071870
Parent terms: is a cellular response to monoamine stimulus; is a response to catecholamine; is a cellular response to oxygen-containing compound
Child terms with annotated genes: cellular response to norepinephrine stimulus (9); cellular response to dopamine (46)
